Gene set: PMC7553275-ppat.1008851.s008.xlsx-DWN HS Genes overlap-Common To Duodenum And Colon MAP3K14
Species: Homo sapiens
Database: Enrichr library Rummagene kinases
Study: PMC7553275
Set type: gene sets mined from supplementary tables of open-access papers
Resource: https://rummagene.com/

Genes (28):
ATP13A2, ATXN7L3, BCR, CHDH, DENND11, DUSP3, GATM, GCNT4, HIF1AN, ICE1, KLHL31, MMP24, MYO1A, NEURL1B, NIPAL3, PLCXD2, PPP1R3D, PRKCZ, SACK1B, SCRN1, SOWAHB, SULT1C3, SULT1C4, TEF, TMEM171,
WASF2, YEATS2, ZNF770
